Johnston organ
Drosophila melanogaster, FlyBase phenotype annotations (phenotypic class, or the anatomical structure affected)

Compound chordotonal organ of antennal segment 2 involved in hearing (Gopfert and Robert, 2002), direction-sensitive wind detection (Yorozu et al., 2009) and gravitaxis (Kamikouchi et al., 2009). The actin-filament rich basal tips of the Johnston's organ scolopidia connect to the inner surface of antennal segment 2, and the apical tips connect to the hook of antennal segment 3 (Gopfert and Robert, 2002). Its sensory neurons (Johnston's organ neurons or JONs) are connected to the Johnston's organ nerve (Kamikouchi et al., 2006), and predominantly innervate the antennal mechanosensory and motor center (AMMC). There are 477 +/- 24 cell bodies, arranged in a bowl shape lying vertically with the 'top' facing the lateral side, and forming a ring around the antennal nerve (Kamikouchi et al., 2006). JONs connecting to opposing sides of the hook are alternatively stimulated by stretching or compression according to the hook's oscillatory movement (Gopfert and Robert, 2002).

Identifier: FBbt:00004178
Synonyms: JO; Johnston's organ
Parent terms: is a antennal segment 2 sense organ; is a internal compound sense organ; is a auditory sense organ; is a adult chordotonal organ

Genes whose perturbation gives this phenotype (22):
- tilB (touch insensitive larva B): tilB<2> PMID:20215474
- eys (eyes shut): eys<2649> (heat sensitive) PMID:18297055
- rdhB (retinol dehydrogenase B): rdhB<1> (third instar larval stage) PMID:31447373
- Dnai2 (dynein, axonemal, intermediate chain 2): Dnai2<MB06262> PMID:26608786
- CAP (CAP): CAP<49e> PMID:23293294
- santa-maria (scavenger receptor acting in neural tissue and majority of rhodopsin is absent): santa-maria<1> (third instar larval stage) PMID:31447373
- DCX-EMAP (Doublecortin-domain-containing echinoderm-microtubule-associated protein): DCX-EMAP<f02655> PMID:20975667
- twy (twitchy): twy<57-2> (adult stage) PMID:36669498
- Dnaaf4 (Dynein axonemal assembly factor 4): Dnaaf4<null> (adult stage) PMID:35873488
- ato (atonal): ato<1> PMID:10934246; ato<1> PMID:7635049; ato<1> PMID:11934862
- btv (beethoven): btv<1> PMID:37808471
- ninaG (ninaG): ninaG<P330> (third instar larval stage) PMID:31447373
- mir-279 (mir-279 stem loop): mir-279<ex117> (P-stage) PMID:38110249
- Rcd4 (Reduction in Cnn dots 4): Rcd4<1> PMID:32543652; Rcd4<2> PMID:32543652
- Rh6 (Rhodopsin 6): Rh6<1> (third instar larval stage) PMID:31447373
- Cby (Chibby): Cby<1> PMID:22508513
- pinta (prolonged depolarization afterpotential (PDA) is not apparent): pinta<1> (third instar larval stage) PMID:31447373
- Ubr3 (Ubr3 ubiquitin ligase): Ubr3<B> (P-stage, somatic clone) PMID:27331610
- Cad99C (Cadherin 99C): Cad99C<57A> (P-stage, somatic clone) PMID:27331610
- Pdh (Photoreceptor dehydrogenase): Pdh<1> (third instar larval stage) PMID:31447373
- Cep89 (Centrosomal protein 89kDa): Cep89<26-6> (adult stage) PMID:36669498
- Eb1 (Eb1): Eb1<04524> PMID:15591130
